GO term: endosome to plasma membrane protein transport
Species: Saccharomyces cerevisiae S288C
Database: Gene Ontology annotations
Description: The directed movement of proteins from the endosome to the plasma membrane in transport vesicles.
Identifier: GO:0099638
Parent terms: is a intracellular protein transport; is a endocytic recycling; is a establishment of protein localization to plasma membrane; is a protein localization to plasma membrane
Aspect: biological process
Evidence codes: IBA biological aspect of ancestor; IMP mutant phenotype

Genes annotated directly (4):
- CDC48 (AAA family ATPase CDC48): acts upstream of or within, IMP PMID:36125415
- IST1 (Ist1p): involved in, IMP PMID:36125415
- NPL4 (nuclear protein localization protein 4): acts upstream of or within, IMP PMID:36125415
- VPS35 (retromer subunit VPS35): involved in, IBA
